Organism: Drosophila melanogaster
Source: Gene Ontology annotations
Aspect: molecular function
Evidence codes: IBA biological aspect of ancestor; IEA electronic annotation; ISS sequence or structural similarity

Genes annotated directly (1):
- Coprox: enables, IEA; ISS; IBA

GO term: coproporphyrinogen oxidase activity
Catalysis of the reaction: coproporphyrinogen III + 2 H+ + O2 = 2 CO2 + 2 H2O + protoporphyrinogen IX.
Identifier: GO:0004109
Synonyms: coprogen oxidase activity; coproporphyrinogen-III oxidase activity; coproporphyrinogenase activity
Parent terms: is a oxidoreductase activity, acting on the CH-CH group of donors, oxygen as acceptor
